interleukin-17 receptor activity
Canis lupus familiaris, Gene Ontology annotations

Combining with any member of the interleukin-17 family of cytokines and transmitting the signal from one side of the membrane to the other to initiate a change in cell activity.

Identifier: GO:0030368
Synonyms: IL-17 receptor activity; IL-17R
Parent terms: is a cytokine receptor activity
Child terms with annotated genes: interleukin-27 receptor activity (1)
Aspect: molecular function
Evidence codes: IBA biological aspect of ancestor; IEA electronic annotation

Genes annotated directly (2):
- IL17RC (interleukin 17 receptor C): enables, IEA
- IL17RA (interleukin 17 receptor A): enables, IEA

Genes annotated directly: enables, IEA; IBA (4):
- IL17RB (interleukin 17 receptor B)
- IL17RD (interleukin 17 receptor D)
- IL17RE (interleukin 17 receptor E)
- IL17REL (interleukin 17 receptor E like)

Further genes annotated to more specific terms (1):
IL27RA
